FIZ1 (FLT3 interacting zinc finger 1)
Homo sapiens, ChEA3 tissue library, cervix

Content: genes co-expressed with the factor in samples of this tissue

Co-expressed genes (300):
ZNF668, TUSC2, AKT1S1, CBX8, BCL2L12, TEAD4, CDC34, MRPL38, PIH1D1, CCDC137, TMUB1, DDA1, CTU2, FAM174C, MRPS12, BAX, DOHH, B4GALT2, CTU1, ZNF628, ZNF296, PEX39, FAM222A, HYAL3, AUP1,
DCAF15, WDR18, MAP1S, REPIN1, CNOT3, NR2F6, CPTP, SRRT, U2AF2, INO80E, NR1H2, MCAT, IRF2BP1, PRMT1, METTL26, ATG4D, EPOP, POLR2E, ADM5, MLST8, UBE2J2, PYCR1, ERF, NOC4L, ABCD1,
SLC10A3, PPAN, SF3A2, PCGF2, RRP9, PDE6G, SAP25, BLOC1S4, SNRNP70, MLF2, CACTIN, ARMC7, ZNF653, B4GALT3, CRTC2, MADCAM1, XAB2, TRIP6, RNF126, CHCHD6, TRAPPC14, MRPL55, TIMM13, RAVER1, ZYX,
UNC119, LRRC73, TIMM22, MAPK7, S100A1, DDX54, OTX1, C1orf35, ACD, EMC6, GATA2, NACC1, AMH, CDR2L, UBE2M, IMPDH1, RPUSD2, ALKBH2, NFKBIL1, DDX41, KCTD5, ZMYND19, RP11-474G23.1, UBALD1, MNX1,
CBX4, ZNF777, SLC25A22, RPUSD1, ADAMTSL5, ZNHIT2, SLC25A39, STX10, TUT1, MRPL4, TCEA2, BBLN, SCAF1, FBXL15, SPACDR, ZIC2, ELOF1, MYL11, TMEM115, NSMF, FKBP8, CARM1, ID3, KCTD2, BGLAP,
MAP2K7, RP11-540D14.8, SNAPC2, STRN4, RHBDL1, MPV17L2, DDX49, PRR14, SGTA, KCNK7, MPND, MRPL54, PEX14, ZNF213, SOX12, PEMT, SSBP4, USP21, CHERP, EXOSC4, HSPBP1, ATXN7L2, EMD, NICOL1, SCAND1,
ARHGDIA, C19orf73, HPS6, TSSC4, CCDC124, SNAP47, ETV2, ZNF581, CCDC71, TMEM11, TMEM150A, ZNF579, DXO, PTOV1, RRP1, PLPPR2, SAMD10, SETD1A, PFDN6, HCFC1R1, ZNF768, BBC3, ISL2, PRCC, SMPD2,
TMEM238, RP11-618P17.4, ATP6V0C, GSK3A, RNF220, RP11-45M22.4, ZNF837, LLNLR-304A6.2, WBP1, KLF16, RAC3, PTBP1, UBTF, SDHAF1, TRMT1, ALG3, MRPS34, ST6GALNAC4, GORASP1, SF3B4, REXO1, PGP, MED25, CBX2, BRPF1,
TESK1, TMCC2, GUK1, MBD6, ADRM1, RPL18, TLX3, TRABD, PIERCE1, ROM1, TSR3, ZNF689, TNK1, PHLDA2, INO80B, CYBA, ZCCHC3, ZNF598, INTS15, TCF3, DLX2, MSLNL, MRPL12, POMGNT2, POLR2L,
MIF, TMEM259, MEPCE, QRICH1, GJC2, AC112497.1, NCLN, DPH2, H2AX, SAMD1, SMAD6, SLC2A4RG, SMYD5, ATN1, UBE2I, GPR137, SLX9, SOX18, FSCN1, RCE1, UNK, PFN1, NUP62, YIF1A, C6orf136,
CAMSAP3, RANBP3, HEY2, DNAAF5, DDX28, PUF60, NTHL1, TFPT, GADD45GIP1, RP11-80H5.5, NDUFA11, PRR7, CLTB, IDH3G, TUSC1, SLC25A6, PPAN-P2RY11, ZNF787, RAB40C, MEF2B, BARX1, IFRD2, TCAP, TRAF7, COPE,
THAP8, ZGLP1, C8orf58, TPGS1, HCFC1, DRD4, KMT5C, RNF44, TMEM151B, ZBTB9, ANKRD13B, TJAP1, CCNO, BYSL, ZNRF2P1, SCYL1, DCXR, ZNF263, TUFM, ECSIT, KHSRP, YIPF2, GFUS, ZNF384, ZC3H18
